# regulation of proteolysis

Organism: Rattus norvegicus
Source: Gene Ontology annotations
Aspect: biological process
Evidence codes: IBA biological aspect of ancestor; IEA electronic annotation; IMP mutant phenotype; ISO sequence orthology; ISS sequence or structural similarity

Any process that modulates the frequency, rate or extent of the hydrolysis of a peptide bond or bonds within a protein.

Genes annotated directly (7):
- Cln3 (CLN3 lysosomal/endosomal transmembrane protein, battenin): involved in, IEA
- C2cd3 (C2 domain containing 3 centriole elongation regulator): acts upstream of or within, ISO
- Ptpn1 (protein tyrosine phosphatase, non-receptor type 1): involved in, IMP PMID:18278556
- Parl (presenilin associated, rhomboid-like): involved in, ISO
- Shh (sonic hedgehog signaling molecule): acts upstream of or within, ISO | involved in, ISS
- Traf3 (Tnf receptor-associated factor 3): involved in, IEA; ISO
- Gsap (gamma-secretase activating protein): involved in, IEA; ISO

Genes annotated directly: involved in, IBA (8):
- Spopl (speckle type BTB/POZ protein like)
- Tdpoz2l1 (TD and POZ domain containing 2 like 1)
- Spopfm2l1 (speckle-type BTB/POZ protein family member 2 like 1)
- Rhobtb3 (Rho-related BTB domain containing 3)
- Spopfm2l2 (speckle-type BTB/POZ protein family member 2 like 1)
- LOC134485753 (TD and POZ domain-containing protein 5-like)
- LOC134485749 (TD and POZ domain-containing protein 5-like)
- Nedd8 (NEDD8 ubiquitin like modifier)

Further genes annotated to more specific terms (149):
Cpb2 Asph Nlrc4 Pacsin3 Bak1 Capn3 Acp4 Ecm1 Spink6 Ctsz Cdk5 Tspan17 Tmem98 Il1r2 Usp17lh Mir152 Serpine2 Adam8 Hdac6 Tnp2 Tbc1d10a Snx33 Cstb Spon1 Timp2
Gas1 Apoe Fadd Meltf Inpp5b Serpine1 Vtn Serpinb10 Pik3r1 Rgma Ide Eno1 Bad Mmp14 Timm17a Stub1 Lrrk2 Serpina5 Ruvbl1 Trim32 Serpinf2 Cyss Oga Kng2l1 App
Rfx4 Tspan5 F2 Mir126a Tnp1 Hpse Gsn Timp1 Prss37 Notch4 Cyfip2 Cst3 Cd46 Tm4sf20 Furin Spink7 Timp4 Adam9 Rps6ka2 Adra2a Smr3b Cdh1 Ptpn3 Eppin Glg1
F12 Mdm2 Ccbe1 Hdac2 Plat Bag6 Fmr1 Usp17l8 Mbl2 Rcn3 Kng1 Nkd2 Ep300 Astl Fetub Usp17la Fuz Cwh43 Svbp Hspa8 Chac1 Bag2 Tnf Prkaca Casp8
Grn Lrig2 Angptl8 Tnfrsf1b Tp53 Myh9 Akt1 Sufu Thbs1 S100a10 Cntn2 Prkacb Tspan15 Anxa2 Snx12 Ift52 Snx9 Rnf139 Timm23 Ist1 Ubxn2a Csta Rhbdd1 Ogt Nrdc
Cfl1 Perp Ldlrad3 Sh3d19 Nr1h2 Kng2 Il1b Spink9 Fgfr4 Nr1h3 Gsk3b Timp3 Spink14 Ifng Ift88 Il10 Usp17la2 Rab23 Ppp1r15a Cln6 Hpn Ctnnd1 Src Plgrkt

Identifier: GO:0030162
Synonyms: regulation of peptidolysis
Parent terms: is a regulation of protein metabolic process
Regulates: regulates proteolysis
Child terms with annotated genes: negative regulation of proteolysis (65); positive regulation of proteolysis (70); regulation of membrane protein ectodomain proteolysis (25); regulation of peptidase activity (8); regulation of protein processing (69)
